Organism: Mus musculus
Source: MSigDB 2026.2.Mm, Mammalian Phenotype Ontology

Members (325):
1700016L21Rik, 5730403I07Rik, Adamts14, Adamts2, Ahnak, Aim2, Apoe, Arhgef2, Arl4d, Atg9a, Azi2, B3gnt6, Bcl3, Bhlhe41, Birc2, Birc3, Btla, Cacnb3, Cacnb4, Cadm1, Card11, Carmil2, Casp12, Cc2d1a, Ccdc50,
Ccdc88b, Ccl2, Ccl5, Ccr1, Ccr2, Ccr4, Ccr5, Ccr6, Cd14, Cd160, Cd19, Cd1d1, Cd200r1, Cd247, Cd274, Cd276, Cd28, Cd69, Cd7, Cd74, Cd86, Cgas, Cimap2, Clec4b1, Clec4d,
Clec4e, Clec4f, Clec4n, Clnk, Cmah, Comt, Cpsf6, Crtam, Ctla4, Cxcl10, Cxcl16, Cxcl5, Ddx19b, Ddx46, Dhx58, Dmd, Dpp3, Dtx1, Dusp10, Dusp22, Dusp4, E2f1, Ebi3, Efs, Erap1,
Fads1, Fcer1g, Fgr, Fibcd1, Flg, Flt3, Foxn1, Fpr2, Fyn, G6pc2, Gadd45b, Gadd45g, Gimap5, Gm36723, Gnai2, Gpr15, Gpr34, H2-DMa, H2-M3, Havcr2, Hcfc2, Hcst, Hdac11, Hif1a, Hrh1,
Hsp90aa1, Icos, Icosl, Ido1, Ido2, Ifi204, Ifi207, Ifih1, Ifnar1, Ifnar2, Ifnb1, Ifng, Ifngr1, Igha, Il10, Il10rb, Il12b, Il12rb1, Il13, Il13ra2, Il15, Il17a, Il17c, Il18, Il18bp,
Il18r1, Il19, Il1b, Il20rb, Il21r, Il23a, Il27, Il27ra, Il2rg, Il34, Il4, Il5, Il6, Il6st, Inpp5d, Irak1, Irak2, Irak4, Irf1, Irf5, Irf7, Irf8, Irf9, Itgax, Itgb2,
Itk, Jak3, Khsrp, Klhl22, Klra17, Klrc1, Klrk1, Lat, Lat2, Lcp2, Lgals1, Lgals3, Lig4, Lrrc8e, Lta, Lyg1, Map3k4, Map3k8, Map4k3, Mapk14, Mapkapk2, Marco, Mark2, Mavs, Mbp,
Mefv, Mex3c, Mir125a, Mir146, Mir155, Mir21a, Mir378b, Mmp9, Mospd2, Msr1, Mst1r, Muc2, Myd88, Nfatc1, Nfatc2, Nfatc2ip, Nfil3, Nfkbid, Nlrc5, Nlrp10, Nlrp3, Nlrx1, Nme2, Nos2, Npy1r,
Orai1, Otud3, Pacsin1, Parp9, Pdcd1, Pdcd1lg2, Pdlim2, Pecam1, Peli1, Pigr, Pik3cg, Pilrb1, Pip4k2c, Pla2g2d, Pla2g4a, Plcg2, Pou2af1, Pparg, Ppp3ca, Prdm11, Prf1, Prkcq, Prkd2, Psmb10, Ptger1,
Ptger4, Ptgs2os, Ptpn2, Pycard, Rag2, Rasal3, Rcan1, Retnlb, Rftn1, Rhbdd3, Ripk2, Rnf115, Rnf122, Rnf128, Rnf19b, Rnf20, Rnf39, Rnf43, Rsad2, Sash3, Sesn1, Sh2d1a, Sh2d1b1, Sh2d1b2, Sh2d2a,
Sit1, Skap1, Slc15a4, Slc33a1, Slfn8, Socs2, Socs4, Spp1, Sstr4, Stat1, Stat4, Stat6, Sting1, Stk17b, Stk4, Stx11, Tank, Tarm1, Tbk1, Tbx21, Tespa1, Tgfb1, Thbs1, Ticam1, Ticam2,
Timd2, Timd4, Tirap, Tlr3, Tlr4, Tlr7, Tlr9, Tnf, Tnfaip8l2, Tnfrsf13c, Tnfrsf14, Tnfrsf1b, Tnfrsf21, Tnfrsf9, Tnfsf10, Tnfsf11, Tnfsf12, Tnfsf13, Tnfsf14, Tnfsf4, Tradd, Traj18, Trex1, Tril, Trim13,
Trim14, Trim27, Trim29, Trim65, Trim8, Trpm2, Tsc22d3, Tslp, Tyk2, Tyrobp, Ube2s, Unc93b1, Usp18, Usp20, Usp25, Usp49, Vav1, Vipr2, Vsir, Vtcn1, Xcr1, Zbtb7b, Zc3h12a, Zfp683, Znfx1

Gene set: MP_ABNORMAL_INTERFERON_SECRETION
anomaly in the production or release of proteins secreted by vertebrate cells in response to a wide variety of inducers; they confer resistance against many different viruses, inhibit proliferation of normal and malignant cells, impede multiplication of intracellular parasites, enhance macrophage and granulocyte phagocytosis, augment natural killer cell activity, and show several other immunomodulatory functions
Exact source: MP:0008555
